# breast cancer (part 1 of 2)

Organism: Danio rerio
Source: Alliance of Genome Resources disease annotations
Evidence codes: IEA electronic annotation

An organ system cancer that originates in the mammary gland.

Associated genes (457):
- ace (angiotensin I converting enzyme (peptidyl-dipeptidase A) 1): implicated via orthology, IEA based on ACE (Hsa)
- acsl3a: implicated via orthology, IEA based on ACSL3 (Hsa) | marker via orthology, IEA based on ACSL3 (Hsa)
- acsl3b: implicated via orthology, IEA based on ACSL3 (Hsa) | marker via orthology, IEA based on ACSL3 (Hsa)
- adam28: implicated via orthology, IEA based on ADAM28 (Hsa)
- adipoqa: implicated via orthology, IEA based on ADIPOQ (Hsa)
- adipoqb: implicated via orthology, IEA based on ADIPOQ (Hsa)
- adipor1a: implicated via orthology, IEA based on ADIPOR1 (Hsa)
- adipor1b: implicated via orthology, IEA based on ADIPOR1 (Hsa)
- adipor2: implicated via orthology, IEA based on ADIPOR2 (Hsa)
- adma: implicated via orthology, IEA based on ADM (Hsa)
- admb: implicated via orthology, IEA based on ADM (Hsa)
- adsl: marker via orthology, IEA based on ADSL (Hsa)
- agr2: marker via orthology, IEA based on AGR2 (Hsa)
- agt (angiotensinogen): implicated via orthology, IEA based on AGT (Hsa)
- agtr1a (angiotensin II receptor, type 1a): implicated via orthology, IEA based on AGTR1 (Hsa)
- agtr1b (angiotensin II receptor, type 1b): implicated via orthology, IEA based on AGTR1 (Hsa)
- aif1l: marker via orthology, IEA based on AIF1L (Hsa)
- akr1a1a: marker via orthology, IEA based on AKR1A1 (Hsa)
- akr1a1b: marker via orthology, IEA based on AKR1A1 (Hsa)
- akt1: implicated via orthology, IEA based on AKT1 (Hsa)
- alox12: marker via orthology, IEA based on ALOX12 (Hsa)
- alox5ap: implicated via orthology, IEA based on ALOX5AP (Hsa)
- amh: marker via orthology, IEA based on AMH (Hsa)
- antxr1a: marker via orthology, IEA based on ANTXR1 (Hsa)
- antxr1b: marker via orthology, IEA based on ANTXR1 (Hsa)
- antxr1c: marker via orthology, IEA based on ANTXR1 (Hsa)
- antxr1d: marker via orthology, IEA based on ANTXR1 (Hsa)
- apc: implicated via orthology, IEA based on Apc (Mmu)
- apcs: marker via orthology, IEA based on CRP (Hsa)
- apex1: implicated via orthology, IEA based on APEX1 (Hsa)
- apoea: implicated via orthology, IEA based on APOE (Hsa)
- apoeb (apolipoprotein Eb): implicated via orthology, IEA based on APOE (Hsa)
- areg: implicated via orthology, IEA based on AREG (Hsa)
- arid1aa: implicated via orthology, IEA based on ARID1A (Hsa)
- arid1ab: implicated via orthology, IEA based on ARID1A (Hsa)
- asf1ba: marker via orthology, IEA based on ASF1B (Hsa)
- asf1bb: marker via orthology, IEA based on ASF1B (Hsa)
- atm: implicated via orthology, IEA based on ATM (Hsa)
- atr: implicated via orthology, IEA based on MEC1 (Sce)
- aurka: implicated via orthology, IEA based on AURKA (Hsa)
- bada: marker via orthology, IEA based on BAD (Hsa)
- badb: marker via orthology, IEA based on BAD (Hsa)
- bag1: marker via orthology, IEA based on BAG1 (Hsa)
- bard1: marker via orthology, IEA based on BARD1 (Hsa) | implicated via orthology, IEA based on BARD1 (Hsa); IEA based on BARD1 (Hsa), Bard1 (Mmu)
- baxa (BCL2 associated X, apoptosis regulator a): marker via orthology, IEA based on BAX (Hsa)
- baxb: marker via orthology, IEA based on BAX (Hsa)
- bcar1: marker via orthology, IEA based on BCAR1 (Hsa)
- bcas2: implicated via orthology, IEA based on BCAS2 (Hsa)
- bcas3: marker via orthology, IEA based on BCAS3 (Hsa)
- bcl2l1: implicated via orthology, IEA based on BCL2L1 (Hsa)
- becn1: implicated via orthology, IEA based on VPS30 (Sce) | marker via orthology, IEA based on BECN1 (Hsa)
- bfb: marker via orthology, IEA based on CFB (Hsa)
- bik: implicated via orthology, IEA based on BIK (Hsa)
- birc2: implicated via orthology, IEA based on BIRC2 (Hsa)
- bmp4: marker via orthology, IEA based on BMP4 (Hsa)
- bmp6: marker via orthology, IEA based on BMP6 (Hsa)
- bmp7a: marker via orthology, IEA based on BMP7 (Hsa)
- bmp7b (bone morphogenetic protein 7b): marker via orthology, IEA based on BMP7 (Hsa)
- brca2: implicated via orthology, IEA based on BRCA2 (Hsa), Brca2 (Mmu)
- brip1: implicated via orthology, IEA based on BRIP1 (Hsa)
- btg2: marker via orthology, IEA based on BTG2 (Hsa)
- casp3a: marker via orthology, IEA based on CASP3 (Hsa)
- casp3b: marker via orthology, IEA based on CASP3 (Hsa)
- casp7: implicated via orthology, IEA based on CASP7 (Hsa)
- casp8: implicated via orthology, IEA based on CASP8 (Hsa)
- casp9 (caspase 9, apoptosis-related cysteine peptidase): marker via orthology, IEA based on CASP9 (Hsa)
- cav1: implicated via orthology, IEA based on CAV1 (Hsa), Cav1 (Mmu) | marker via orthology, IEA based on CAV1 (Hsa)
- cbsa: implicated via orthology, IEA based on CYS4 (Sce)
- cbsb: implicated via orthology, IEA based on CYS4 (Sce)
- cbx7a: implicated via orthology, IEA based on CBX7 (Hsa)
- cbx7b: implicated via orthology, IEA based on CBX7 (Hsa)
- ccnb1: implicated via orthology, IEA based on CCNB1 (Hsa) | marker via orthology, IEA based on CCNB1 (Hsa)
- ccnd2a: implicated via orthology, IEA based on CCND2 (Hsa)
- ccnd2b: implicated via orthology, IEA based on CCND2 (Hsa)
- ccne1: marker via orthology, IEA based on CCNE1 (Hsa)
- ccng1: marker via orthology, IEA based on Ccng1 (Rno)
- ccr11.1: marker via orthology, IEA based on CCR5 (Hsa) | implicated via orthology, IEA based on CCR5 (Hsa)
- ccr2: implicated via orthology, IEA based on CCR5 (Hsa) | marker via orthology, IEA based on CCR5 (Hsa)
- ccr6a: marker via orthology, IEA based on CCR6 (Hsa)
- ccr6b: marker via orthology, IEA based on CCR6 (Hsa)
- cd28: implicated via orthology, IEA based on CTLA4 (Hsa)
- cdh1: implicated via orthology, IEA based on CDH1 (Hsa)
- cdh13: implicated via orthology, IEA based on CDH13 (Hsa)
- cdk1 (cyclin dependent kinase 1): marker via orthology, IEA based on CDK1 (Hsa) | implicated via orthology, IEA based on CDK1 (Hsa)
- cdk13 (cyclin dependent kinase 13): marker via orthology, IEA based on CDK13 (Hsa)
- cdk2 (cyclin dependent kinase 2): marker via orthology, IEA based on CDK2 (Hsa)
- cdk4: marker via orthology, IEA based on CDK4 (Hsa)
- cdk7: implicated via orthology, IEA based on KIN28 (Sce)
- cdkn1ba: implicated via orthology, IEA based on CDKN1B (Hsa)
- cdkn1bb (cyclin dependent kinase inhibitor 1Bb): implicated via orthology, IEA based on CDKN1B (Hsa)
- cdkn2: implicated via orthology, IEA based on CDKN2A (Hsa)
- cfb: marker via orthology, IEA based on CFB (Hsa)
- cfbl (complement factor b, like): marker via orthology, IEA based on CFB (Hsa)
- cga: marker via orthology, IEA based on CGA (Hsa)
- chek2: implicated via orthology, IEA based on CHEK2 (Hsa)
- cks1b: implicated via orthology, IEA based on CKS1 (Sce)
- cks2: implicated via orthology, IEA based on CKS1 (Sce)
- clu: implicated via orthology, IEA based on CLU (Hsa)
- comta: implicated via orthology, IEA based on COMT (Hsa) | marker via orthology, IEA based on COMT (Hsa)
- comtb: implicated via orthology, IEA based on COMT (Hsa) | marker via orthology, IEA based on COMT (Hsa)
- crp3 (C-reactive protein 3): marker via orthology, IEA based on CRP (Hsa)
- crp4: marker via orthology, IEA based on CRP (Hsa)
- crp5: marker via orthology, IEA based on CRP (Hsa)
- crp6: marker via orthology, IEA based on CRP (Hsa)
- crp7: marker via orthology, IEA based on CRP (Hsa)
- cse1l: implicated via orthology, IEA based on CSE1 (Sce)
- csf1a: marker via orthology, IEA based on CSF1 (Hsa)
- csf1b: marker via orthology, IEA based on CSF1 (Hsa)
- csf1ra: marker via orthology, IEA based on CSF1R (Hsa)
- csf1rb: marker via orthology, IEA based on CSF1R (Hsa)
- csnk2a1: marker via orthology, IEA based on CSNK2A1 (Hsa)
- ctcf: marker via orthology, IEA based on CTCF (Hsa)
- ctsba: marker via orthology, IEA based on CTSB (Hsa)
- ctsbb: marker via orthology, IEA based on CTSB (Hsa)
- ctsd: implicated via orthology, IEA based on CTSD (Hsa)
- cyb5r3: implicated via orthology, IEA based on CYB5R3 (Hsa)
- cyp17a1: implicated via orthology, IEA based on CYP17A1 (Hsa)
- cyp17a2: implicated via orthology, IEA based on CYP17A1 (Hsa)
- cyp19a1a: implicated via orthology, IEA based on CYP19A1 (Hsa)
- cyp19a1b: implicated via orthology, IEA based on CYP19A1 (Hsa)
- cyp1a: implicated via orthology, IEA based on CYP1A1 (Hsa), CYP1A2 (Hsa)
- cyp1b1: implicated via orthology, IEA based on CYP1B1 (Hsa)
- cyp2y3: implicated via orthology, IEA based on CYP2C19 (Hsa)
- cyp3a65: implicated via orthology, IEA based on CYP3A4 (Hsa)
- cyp3c1 (cytochrome P450, family 3, subfamily c, polypeptide 1): implicated via orthology, IEA based on CYP3A4 (Hsa)
- ddr1: marker via orthology, IEA based on DDR1 (Hsa)
- dll4: marker via orthology, IEA based on DLL4 (Hsa)
- dmtf1: implicated via orthology, IEA based on DMTF1 (Hsa)
- dpm1 (dolichyl-phosphate mannosyltransferase subunit 1, catalytic): implicated via orthology, IEA based on DPM1 (Sce)
- dre-mir-152: marker via orthology, IEA based on MIR152 (Hsa)
- dre-mir-21-1: marker via orthology, IEA based on MIR21 (Hsa)
- dre-mir-21-2: marker via orthology, IEA based on MIR21 (Hsa)
- dusp1: marker via orthology, IEA based on DUSP1 (Hsa) | implicated via orthology, IEA based on DUSP1 (Hsa)
- dusp6: marker via orthology, IEA based on DUSP6 (Hsa)
- ebag9 (estrogen receptor binding site associated antigen 9): implicated via orthology, IEA based on EBAG9 (Hsa)
- egfra (epidermal growth factor receptor a (erythroblastic leukemia viral (v-erb-b) oncogene homolog, avian)): marker via orthology, IEA based on EGFR (Hsa)
- egfrb: marker via orthology, IEA based on EGFR (Hsa)
- egr1: marker via orthology, IEA based on EGR1 (Hsa), Egr1 (Rno)
- eif3ha: implicated via orthology, IEA based on EIF3H (Hsa)
- eif3hb: implicated via orthology, IEA based on EIF3H (Hsa)
- eng: implicated via orthology, IEA based on ENG (Hsa)
- enpp2: implicated via orthology, IEA based on ENPP2 (Hsa)
- enpp2l (ectonucleotide pyrophosphatase/phosphodiesterase 2-like): implicated via orthology, IEA based on ENPP2 (Hsa)
- epoa: marker via orthology, IEA based on EPO (Hsa)
- epob: marker via orthology, IEA based on EPO (Hsa)
- epor: marker via orthology, IEA based on EPOR (Hsa)
- erbb2 (erb-b2 receptor tyrosine kinase 2): implicated via orthology, IEA based on ERBB2 (Hsa), Erbb2 (Mmu), Erbb2 (Rno)
- ercc1: implicated via orthology, IEA based on ERCC1 (Hsa)
- ercc2 (ERCC excision repair 2, TFIIH core complex helicase subunit): implicated via orthology, IEA based on ERCC2 (Hsa)
- espl1: implicated via orthology, IEA based on Espl1 (Mmu)
- esr1: implicated via orthology, IEA based on ESR1 (Hsa), Esr1 (Mmu); IEA based on ESR1 (Hsa) | marker via orthology, IEA based on ESR1 (Hsa)
- esr2a: implicated via orthology, IEA based on ESR2 (Hsa); IEA based on ESR2 (Hsa), Esr2 (Rno)
- esr2b: implicated via orthology, IEA based on ESR2 (Hsa); IEA based on ESR2 (Hsa), Esr2 (Rno)
- f10: implicated via orthology, IEA based on F10 (Hsa)
- f11r.1 (F11 receptor, tandem duplicate 1): marker via orthology, IEA based on F11R (Hsa)
- f11r.2: marker via orthology, IEA based on F11R (Hsa)
- f5: implicated via orthology, IEA based on F5 (Hsa)
- f7: marker via orthology, IEA based on F7 (Hsa)
- f7i (coagulation factor VIIi): marker via orthology, IEA based on F7 (Hsa)
- fanca: implicated via orthology, IEA based on FANCA (Hsa)
- fancc: implicated via orthology, IEA based on FANCC (Hsa)
- fancd2 (FA complementation group D2): marker via orthology, IEA based on FANCD2 (Hsa)
- fas: implicated via orthology, IEA based on FAS (Hsa)
- fen1: marker via orthology, IEA based on FEN1 (Hsa)
- fgf2 (fibroblast growth factor 2): marker via orthology, IEA based on FGF2 (Hsa)
- fgf8a: marker via orthology, IEA based on FGF8 (Hsa)
- fgf8b: marker via orthology, IEA based on FGF8 (Hsa)
- fgfr2: implicated via orthology, IEA based on FGFR2 (Hsa)
- fgfr3: marker via orthology, IEA based on FGFR3 (Hsa)
- flt1: marker via orthology, IEA based on Flt1 (Rno)
- foxa1: implicated via orthology, IEA based on FOXA1 (Hsa)
- fubp1: marker via orthology, IEA based on FUBP1 (Hsa)
- ghra: marker via orthology, IEA based on GHR (Hsa)
- ghrb: marker via orthology, IEA based on GHR (Hsa)
- ghrh: marker via orthology, IEA based on GHRH (Hsa)
- gpx1a: implicated via orthology, IEA based on GPX1 (Hsa)
- gpx1b: implicated via orthology, IEA based on GPX1 (Hsa)
- grb2a: implicated via orthology, IEA based on GRB2 (Hsa)
- grb2b: implicated via orthology, IEA based on GRB2 (Hsa)
- gstm.1: implicated via orthology, IEA based on GSTM1 (Hsa)
- gstm.2 (glutathione S-transferase mu tandem duplicate 2): implicated via orthology, IEA based on GSTM1 (Hsa)
- gstp1.1: implicated via orthology, IEA based on GSTP1 (Hsa)
- gstp1.2: implicated via orthology, IEA based on GSTP1 (Hsa)
- gstt1a: implicated via orthology, IEA based on GSTT1 (Hsa)
- gstt1b: implicated via orthology, IEA based on GSTT1 (Hsa)
- hgfa: implicated via orthology, IEA based on Hgf (Mmu)
- hgfb: implicated via orthology, IEA based on Hgf (Mmu)
- hmmr: implicated via orthology, IEA based on HMMR (Hsa)
- icam3: marker via orthology, IEA based on ICAM1 (Hsa)
- ifng1: implicated via orthology, IEA based on IFNG (Hsa)
- ifng1r: implicated via orthology, IEA based on IFNG (Hsa)
- igf1: marker via orthology, IEA based on Igf1 (Rno)
- igf1ra: implicated via orthology, IEA based on IGF1R (Hsa)
- igf1rb (insulin like growth factor 1b receptor): implicated via orthology, IEA based on IGF1R (Hsa)
- igf2a: marker via orthology, IEA based on IGF2 (Hsa)
- igf2b: marker via orthology, IEA based on IGF2 (Hsa)
- igfbp1a: marker via orthology, IEA based on IGFBP1 (Hsa)
- igfbp1b: marker via orthology, IEA based on IGFBP1 (Hsa)
- igfbp3 (insulin like growth factor binding protein 3): implicated via orthology, IEA based on IGFBP3 (Hsa)
- igfbp6a: marker via orthology, IEA based on IGFBP6 (Hsa)
- igfbp6b: marker via orthology, IEA based on IGFBP6 (Hsa)
- ikbkb: implicated via orthology, IEA based on IKBKB (Hsa)
- il13ra2: implicated via orthology, IEA based on IL13RA2 (Hsa)
- il1b: implicated via orthology, IEA based on IL1B (Hsa)
- il6: implicated via orthology, IEA based on IL6 (Hsa)
- im:7151449: marker via orthology, IEA based on CD55 (Hsa)
- insra: marker via orthology, IEA based on INSR (Hsa)
- insrb (insulin receptor b): marker via orthology, IEA based on INSR (Hsa)
- itga1: marker via orthology, IEA based on ITGA1 (Hsa)
- jun: marker via orthology, IEA based on JUN (Hsa)
- kat2b: marker via orthology, IEA based on KAT2B (Hsa)
- kat5a: marker via orthology, IEA based on KAT5 (Hsa)
- kat5b: marker via orthology, IEA based on KAT5 (Hsa)
- kat6b: implicated via orthology, IEA based on KAT6B (Hsa)
- kat7a: marker via orthology, IEA based on KAT7 (Hsa)
- kat7b: marker via orthology, IEA based on KAT7 (Hsa)
- kat8: marker via orthology, IEA based on KAT8 (Hsa)
- kdm1a (lysine demethylase 1a): marker via orthology, IEA based on KDM1A (Hsa)
- kdm3b: marker via orthology, IEA based on KDM3B (Hsa)
- kdm4aa: marker via orthology, IEA based on KDM4A (Hsa)
- kdm4ab: marker via orthology, IEA based on KDM4A (Hsa)
- kdm4b (lysine demethylase 4B): marker via orthology, IEA based on KDM4B (Hsa) | implicated via orthology, IEA based on KDM4B (Hsa)
- kdm4c: implicated via orthology, IEA based on KDM4C (Hsa)
- kdm5a: marker via orthology, IEA based on KDM5A (Hsa)
- kdm5ba: implicated via orthology, IEA based on KDM5B (Hsa)
- kdm5bb: implicated via orthology, IEA based on KDM5B (Hsa)
- kdm5c: marker via orthology, IEA based on KDM5C (Hsa)
- kdm6a (lysine demethylase 6A): marker via orthology, IEA based on KDM6A (Hsa)
- kdm6al: marker via orthology, IEA based on KDM6A (Hsa)
- kdm8: marker via orthology, IEA based on KDM8 (Hsa)
- kdr: marker via orthology, IEA based on KDR (Hsa)
- kiss1ra: marker via orthology, IEA based on KISS1R (Hsa)
- kiss1rb: marker via orthology, IEA based on KISS1R (Hsa)
- kmt2ba: marker via orthology, IEA based on KMT2B (Hsa)
- kmt2bb: marker via orthology, IEA based on KMT2B (Hsa)
- kmt2d: marker via orthology, IEA based on KMT2D (Hsa)
- kmt2e: marker via orthology, IEA based on KMT2E (Hsa)
- kras: implicated via orthology, IEA based on KRAS (Hsa)
- ksr1a: marker via orthology, IEA based on KSR1 (Hsa)
- ksr1b: marker via orthology, IEA based on KSR1 (Hsa)
- l3mbtl1: marker via orthology, IEA based on L3MBTL1 (Hsa)
- l3mbtl1b: marker via orthology, IEA based on L3MBTL1 (Hsa)

Identifier: DOID:1612
Synonyms: BRCATA; breast malignant neoplasms; breast malignant tumor; breast malignant tumors; cancer of breast; malignant neoplasm breast
Parent terms: is a organ system cancer; is a Breast Neoplasms
Child terms with annotated genes: female breast cancer (10); HER2 negative breast cancer (12); hormone receptor-positive breast cancer (3); hormone receptor-negative breast cancer (13); male breast cancer (3); breast sarcoma (4); breast carcinoma (277); hereditary breast ovarian cancer syndrome (4)
